Organism: Homo sapiens
Source: miEAA, NPInter mature

microRNAs (98):
hsa-miR-103a-2-5p, hsa-miR-106a-3p, hsa-miR-1251-5p, hsa-miR-132-3p, hsa-miR-138-2-3p, hsa-miR-139-3p, hsa-miR-140-3p, hsa-miR-142-3p, hsa-miR-143-3p, hsa-miR-144-3p, hsa-miR-146a-3p, hsa-miR-146b-5p, hsa-miR-154-3p, hsa-miR-16-1-3p, hsa-miR-181b-3p, hsa-miR-185-3p, hsa-miR-186-3p, hsa-miR-190b-5p, hsa-miR-195-3p, hsa-miR-196b-3p, hsa-miR-199a-5p, hsa-miR-199b-5p, hsa-miR-205-5p, hsa-miR-212-5p, hsa-miR-216a-3p,
hsa-miR-217-5p, hsa-miR-221-3p, hsa-miR-23c, hsa-miR-25-3p, hsa-miR-29a-5p, hsa-miR-29b-2-5p, hsa-miR-30b-3p, hsa-miR-30d-3p, hsa-miR-30e-3p, hsa-miR-31-5p, hsa-miR-3129-5p, hsa-miR-3167, hsa-miR-3184-3p, hsa-miR-320b, hsa-miR-320c, hsa-miR-320d, hsa-miR-329-3p, hsa-miR-330-3p, hsa-miR-338-3p, hsa-miR-340-5p, hsa-miR-363-5p, hsa-miR-365a-3p, hsa-miR-365b-3p, hsa-miR-367-3p, hsa-miR-3681-3p,
hsa-miR-369-3p, hsa-miR-370-3p, hsa-miR-374a-3p, hsa-miR-374b-3p, hsa-miR-377-3p, hsa-miR-382-5p, hsa-miR-384, hsa-miR-410-3p, hsa-miR-423-5p, hsa-miR-424-5p, hsa-miR-425-5p, hsa-miR-4262, hsa-miR-4306, hsa-miR-433-3p, hsa-miR-4429, hsa-miR-4458, hsa-miR-4500, hsa-miR-452-3p, hsa-miR-4644, hsa-miR-4676-3p, hsa-miR-4770, hsa-miR-487a-3p, hsa-miR-488-3p, hsa-miR-493-5p, hsa-miR-494-3p,
hsa-miR-495-3p, hsa-miR-501-3p, hsa-miR-502-5p, hsa-miR-519d-3p, hsa-miR-526b-3p, hsa-miR-532-3p, hsa-miR-542-3p, hsa-miR-543, hsa-miR-5590-3p, hsa-miR-5688, hsa-miR-6088, hsa-miR-655-3p, hsa-miR-665, hsa-miR-670-5p, hsa-miR-6835-3p, hsa-miR-6884-5p, hsa-miR-6893-3p, hsa-miR-7153-5p, hsa-miR-876-5p, hsa-miR-892c-3p, hsa-miR-9-5p, hsa-miR-92a-1-5p, hsa-miR-92b-3p

microRNA set: Ftx
